Relations of Homo sapiens TMEM252 in curated interaction databases, through Pathway Commons

TMEM252 interacts with ADGRE5 (BioGRID) [PMID 33961781]; BAG3 (BioGRID) [PMID 23824909]; LBX1 (IntAct/BioGRID) [PMID 32296183]; NEDD4 (IntAct/BioGRID) [PMID 35044719]; NEDD4L (BioGRID) [PMID 33961781]; PRSS2 (IntAct/BioGRID) [PMID 28514442]; SLC10A6 (IntAct/BioGRID) [PMID 32296183]; STXBP4 (BioGRID) [PMID 33961781]; TMEM147 (IntAct/BioGRID) [PMID 32296183]; VAPB (IntAct) [PMID 32296183]; YAP1 (IntAct/BioGRID) [PMID 35044719].